Disease: Antithrombin III Deficiency
Species: Homo sapiens
Database: DisGeNET, all sources
UMLS: C0272375
Class: Disease or Syndrome

Score 0.3 or more (1):
SERPINC1

Score 0.1 to 0.3 (10):
- AHCY (adenosylhomocysteinase)
- F2 (coagulation factor II, thrombin)
- F5 (coagulation factor V)
- MGAT2 (alpha-1,6-mannosyl-glycoprotein 2-beta-N-acetylglucosaminyltransferase)
- MPI (mannose phosphate isomerase)
- PMM2 (phosphomannomutase 2)
- DPM1 (dolichyl-phosphate mannosyltransferase subunit 1, catalytic)
- DPM2 (dolichyl-phosphate mannosyltransferase subunit 2, regulatory)
- ALG6 (ALG6 alpha-1,3-glucosyltransferase)
- SRD5A3 (steroid 5 alpha-reductase 3)

Score below 0.1, mostly text-mined (16):
- COX8A (cytochrome c oxidase subunit 8A)
- PROC (protein C, inactivator of coagulation factors Va and VIIIa)
- MTHFR (methylenetetrahydrofolate reductase)
- PC (pyruvate carboxylase)
- PLG (plasminogen)
- ATD (asphixiating thoracic dystrophy (chondroectodermal dysplasia-like syndrome))
- CGA (glycoprotein hormones, alpha polypeptide)
- ACE (angiotensin I converting enzyme)
- F3 (coagulation factor III, tissue factor)
- LCT (lactase)
- LPA (lipoprotein(a))
- ATXN3 (ataxin 3)
- PROS1 (protein S)
- TAT (tyrosine aminotransferase)
- TBX1 (T-box transcription factor 1)
- PGR-AS1 (PGR antisense RNA 1)
